Organism: Homo sapiens
Source: Enrichr library Elsevier Pathway Collection
Set type: genes taking part in a curated pathway
Resource: http://www.transgene.ru/disease-pathways/

Genes (43):
- BCL2L11 (BCL2 like 11)
- BMP4 (bone morphogenetic protein 4)
- CCND1 (cyclin D1)
- CDH1 (cadherin 1)
- CDK4 (cyclin dependent kinase 4)
- CDK6 (cyclin dependent kinase 6)
- CDKN1A (cyclin dependent kinase inhibitor 1A)
- CDKN1B (cyclin dependent kinase inhibitor 1B)
- E2F1 (E2F transcription factor 1)
- E2F3 (E2F transcription factor 3)
- FOXO3 (forkhead box O3)
- HOXB7 (homeobox B7)
- HOXC8 (homeobox C8)
- KIT (KIT proto-oncogene, receptor tyrosine kinase)
- MCL1 (MCL1 apoptosis regulator, BCL2 family member)
- MET (MET proto-oncogene, receptor tyrosine kinase)
- MIR137 (microRNA 137)
- MIR148A (microRNA 148a)
- MIR155 (microRNA 155)
- MIR17 (microRNA 17)
- MIR182 (microRNA 182)
- MIR193B (microRNA 193b)
- MIR196A1 (microRNA 196a-1)
- MIR199A1 (microRNA 199a-1)
- MIR200A (microRNA 200a)
- MIR200B (microRNA 200b)
- MIR200C (microRNA 200c)
- MIR205 (microRNA 205)
- MIR214 (microRNA 214)
- MIR221 (microRNA 221)
- MIR222 (microRNA 222)
- MIR34A (microRNA 34a)
- MIR34B (microRNA 34b)
- MIR34C (microRNA 34c)
- MIR9-1 (microRNA 9-1)
- MIRLET7B (microRNA let-7b)
- MITF (melanocyte inducing transcription factor)
- MYC (MYC proto-oncogene, bHLH transcription factor)
- SKI (SKI proto-oncogene)
- TFAP2C (transcription factor AP-2 gamma)
- TGIF2 (TGFB induced factor homeobox 2)
- ZEB1 (zinc finger E-box binding homeobox 1)
- ZEB2 (zinc finger E-box binding homeobox 2)

Gene set: MicroRNAs Role in Melanoma
